# JNJ-78911118

Organism: Homo sapiens
Source: Probes & Drugs

Targets (5):
- GRIN1 (glutamate ionotropic receptor NMDA type subunit 1): cellular pActivity 7.14
- GRIN2B (glutamate ionotropic receptor NMDA type subunit 2B): cellular pActivity 6.7
- GRIN2D (glutamate ionotropic receptor NMDA type subunit 2D): cellular pActivity 7.14
- GRIN2A (glutamate ionotropic receptor NMDA type subunit 2A): modulator; biochemical pActivity 7.26; cellular pActivity 7.38
- GRIN2C (glutamate ionotropic receptor NMDA type subunit 2C): cellular pActivity 7.06
